GO term: D-loop DNA binding
Species: Sus scrofa
Database: Gene Ontology annotations
Description: Binding to a DNA D-loop. A D-loop is a three-stranded DNA structure formed by the invasion of a single DNA strand that base pairs with one strand of duplex DNA, while the rest of the double-stranded DNA does not unwind.
Identifier: GO:0062037
Synonyms: DNA displacement loop binding
Parent terms: is a DNA secondary structure binding
Child terms with annotated genes: telomeric D-loop binding (4)
Aspect: molecular function
Evidence codes: IEA electronic annotation

Genes annotated directly (1):
- RAD51AP1 (RAD51 associated protein 1): enables, IEA

Further genes annotated to more specific terms (4):
RECQL4 BLM POT1 WRN
